# adjustment disorder

Organism: Homo sapiens
Source: Rat Genome Database disease ontology annotations
Evidence codes: EXP inferred from experiment

A disease of mental health that is an abnormal and excessive emotional and behavioral reaction to a life stress that develops within 3 months of a life stress, and which is stronger or greater than what would be expected for the type of event that occurred.

Genes annotated directly (1):
- HDAC5 (histone deacetylase 5): EXP from CTD PMID:17988634

Identifier: DOID:507
Synonyms: adjustment disease; adjustment disorders; adjustment reaction; anniversary reaction; reactive depression; reactive disorder
Parent terms: is a Trauma and Stressor Related Disorders
